Organism: Mus musculus
Source: singleCellBase
Tissue: Embryonic fibroblasts

Markers, PMID 30712874 (35):
Aqp4 S1pr1 Ppp1r3c Fam107a Acsbg1 Plpp3 Prodh Cbs Pla2g7 Gstm1 Lcat Gjb6 Entpd2 Cldn10 Sdc4 Slc39a12 Chrdl1 Tst Nat8f5 Tlcd1 Gfap F3 Mt2 Ntsr2 Gja1
Slc25a18 Gpr37l1 Mfge8 Slco1c1 Plcd4 Apoe Dio2 Mlc1 Slc1a3 C030018K13Rik

Cell type: Astrocytes, Embryonic fibroblasts
Papers: Optimal-Transport Analysis of Single-Cell Gene Expression Identifies Developmental Trajectories in Reprogramming
